Organism: Homo sapiens
Source: MSigDB 2026.2.Hs, GO biological process

Members (28):
- CBL (Cbl proto-oncogene)
- CORO1B (coronin 1B)
- TLR4 (toll like receptor 4)
- SYAP1 (synapse associated protein 1)
- PDGFRB (platelet derived growth factor receptor beta)
- HSP90AA1 (heat shock protein 90 alpha family class A member 1)
- ITGB3 (integrin subunit beta 3)
- PDGFRL (platelet derived growth factor receptor like)
- HYAL1 (hyaluronidase 1)
- PTPN1 (protein tyrosine phosphatase non-receptor type 1)
- PDGFD (platelet derived growth factor D)
- MTSS2 (MTSS I-BAR domain containing 2)
- HAS1 (hyaluronan synthase 1)
- HAS2 (hyaluronan synthase 2)
- MIR1298 (microRNA 1298)
- CCNA2 (cyclin A2)
- IQGAP1 (IQ motif containing GTPase activating protein 1)
- TGFB1 (transforming growth factor beta 1)
- CREB1 (cAMP responsive element binding protein 1)
- HDAC1 (histone deacetylase 1)
- SMAD3 (SMAD family member 3)
- DDIT3 (DNA damage inducible transcript 3)
- ERRFI1 (ERBB receptor feedback inhibitor 1)
- FER (FER tyrosine kinase)
- MARS1 (methionyl-tRNA synthetase 1)
- PDGFB (platelet derived growth factor subunit B)
- MIR4632 (microRNA 4632)
- RDX (radixin)

Gene list: GOBP_RESPONSE_TO_PLATELET_DERIVED_GROWTH_FACTOR
response to platelet-derived growth factor
Exact source: GO:0036119
